# neuropil glial cell

Organism: Drosophila melanogaster
Source: Alliance of Genome Resources curated wild-type expression

Glial cell of the CNS that is associated with neuropil compartments, including synaptic and tract neuropil (Hartenstein, 2011; Omoto et al., 2015; Kremer et al., 2017). These cells have their cell bodies located in the neuropil glial sheath, between the neuropil and the cell body rind, and many of them extend processes into the neuropil (Hartenstein, 2011; Omoto et al., 2015). Two subtypes have been identified, the reticular (astrocyte-like) and ensheathing glia (Hartenstein, 2011; Omoto et al., 2015), which both function in ionic and neurotransmitter homeostasis (Kremer et al., 2017).

Genes expressed here (6):
- gcm (glial cells missing): (larval stage, in situ reporter) PMID:32051172; (pupal stage, in situ reporter) PMID:32051172; 1 more
- Gs2 (Glutamine synthetase 2): (adult stage, in situ reporter) PMID:29909983
- LanB1 (LanB1): (embryonic stage 14, immunohistochemistry) PMID:2808533; (embryonic stage 15, immunohistochemistry) PMID:2808533; 1 more
- repo (reversed polarity): (embryonic stage, in situ reporter) PMID:7926782
- LanA (Laminin A): (embryonic stage 15, immunohistochemistry) PMID:2808533; (embryonic stage 13, immunohistochemistry) PMID:2808533; 1 more
- LanB2 (Laminin B2): (embryonic stage 15, immunohistochemistry) PMID:2808533; (embryonic stage 13, immunohistochemistry) PMID:2808533; 1 more

Further genes annotated to more specific terms (150):
- AhcyL1 (Adenosylhomocysteinase like 1)
- alrm (astrocytic leucine-rich repeat molecule)
- aos (argos)
- axo (axotactin)
- bero (belly roll)
- Cad74A (Cadherin 74A)
- CASK (CASK)
- CenB1A (Centaurin beta 1A)
- CG10359 (uncharacterized protein)
- CG11426 (uncharacterized protein)
- CG11902 (uncharacterized protein)
- CG13248 (uncharacterized protein)
- CG15117 (uncharacterized protein)
- CG18417 (uncharacterized protein)
- CG30116 (uncharacterized protein)
- CG31145 (uncharacterized protein)
- CG32354 (uncharacterized protein)
- CG45075 (uncharacterized protein)
- CG4829 (uncharacterized protein)
- CG5149 (uncharacterized protein)
- CG6044 (uncharacterized protein)
- CG6126 (uncharacterized protein)
- CG6225 (uncharacterized protein)
- D (Dichaete)
- dbo (diablo)
- dimm (dimmed)
- DIP-alpha (Dpr-interacting protein alpha)
- DIP-gamma (Dpr-interacting protein gamma)
- Dmtn (Dementin)
- Dr (Drop)
- drl (derailed)
- drpr (draper)
- e (ebony)
- Eaat1 (Excitatory amino acid transporter 1)
- EcR (Ecdysone receptor)
- Ect3 (Ectoderm-expressed 3)
- eEF1alpha1 (eukaryotic translation elongation factor 1 alpha 1)
- fabp (fatty acid binding protein)
- Fic (Fic domain-containing protein)
- fkh (fork head)
- ftz (fushi tarazu)
- fz3 (frizzled 3)
- Gabat (gamma-aminobutyric acid transaminase)
- Gat (GABA transporter)
- gb (genderblind)
- gcm2 (gcm2)
- Gdi (GDP dissociation inhibitor)
- GlcAT-P (Glucuronyltransferase P)
- Got1 (Glutamate oxaloacetate transaminase 1)
- Gsc (Goosecoid)
- H15 (H15)
- hebe (hebe)
- HGTX (HGTX)
- hid (head involution defective)
- HisCl1 (Histamine-gated chloride channel subunit 1)
- hoe1 (hoepel1)
- Hsp27 (Heat shock protein 27)
- htl (heartless)
- ITP (Ion transport peptide)
- Jhbp1 (Juvenile hormone binding protein 1)
- jus (julius seizure)
- Khc (Kinesin heavy chain)
- knrl (knirps-like)
- kon (kon-tiki)
- Kr-h1 (Kruppel homolog 1)
- l(1)sc (lethal of scute)
- lama (lamina ancestor)
- loco (locomotion defects)
- Lpin (Lipin)
- mab-21 (mab-21)
- Mes2 (Mesoderm-expressed 2)
- mfas (midline fasciclin)
- MFS14 (Major Facilitator Superfamily Transporter 14)
- MFS3 (Major Facilitator Superfamily Transporter 3)
- mirr (mirror)
- Mmp1 (Matrix metalloproteinase 1)
- Mnt (Mnt)
- moody (moody)
- myo (myoglianin)
- Nagk (N-acetylglucosamine kinase)
- naz (nazgul)
- nebu (nebulosa)
- nemy (no extended memory)
- Nep4 (Neprilysin 4)
- nerfin-1 (nervous fingers 1)
- NetA (Netrin-A)
- NimC4 (Nimrod C4)
- not (non-stop)
- nrv2 (nervana 2)
- Ntan1 (N-terminal amidohydrolase 1)
- nvy (nervy)
- Octbeta1R (Octopamine beta1 receptor)
- Oda (Ornithine decarboxylase antizyme)
- pain (painless)
- pnt (pointed)
- pod1 (pod1 coronin)
- pros (prospero)
- Ptp4E (Protein tyrosine phosphatase 4E)
- Pvf3 (PDGF- and VEGF-related factor 3)
- Rab1 (Rab1)
- Rab10 (Rab10)
- Rab11 (Rab11)
- Rab14 (Rab14)
- Rab18 (Rab18)
- Rab19 (Rab19)
- Rab2 (Rab2)
- Rab21 (Rab21)
- Rab23 (Rab23)
- Rab3 (Rab3)
- Rab30 (Rab30)
- Rab35 (Rab35)
- Rab39 (Rab39)
- Rab4 (Rab4)
- Rab5 (Rab5)
- Rab6 (Rab6)
- Rab7 (Rab7)
- Rab8 (Rab8)
- Rab9 (Rab9)
- RabX1 (RabX1)
- RabX6 (RabX6)
- rau (rau)
- ringer (ringmaker)
- rumpel (rumpel)
- Ser (Serrate)
- shep (alan shepard)
- shop (shopper)
- sim (single-minded)
- slim (scruin like at the midline)
- slp2 (sloppy paired 2)
- sog (short gastrulation)
- sotv (sister of tout-velu)
- SPARC (Secreted protein, acidic, cysteine-rich)
- speck (speck)
- Stam (Signal transducing adaptor molecule)
- Sulf1 (Sulfated)
- svp (seven up)
- TP53INP (Tumor protein p53 inducible nuclear protein)
- Tsp2A (Tetraspanin 2A)
- Tsp42Ee (Tetraspanin 42Ee)
- Vdup1 (Vitamin D[[3]] up-regulated protein 1)
- Vha55 (Vacuolar H[+]-ATPase 55kD subunit)
- vir-1 (virus-induced RNA 1)
- vkg (viking)
- w (white)
- wrapper (wrapper)
- wry (weary)
- yki (yorkie)
- zfh1 (Zn finger homeodomain 1)
- zfh2 (Zn finger homeodomain 2)
- zyd (zydeco)

Identifier: FBbt:00001303
Synonyms: neuropil associated CNS glial cell; neuropil associated glial cell; neuropil-associated CNS glial cell; neuropil-associated glial cell; neuropile glial cell
Parent terms: is a CNS glial cell
Child terms with annotated genes: epithelial glial cell (10); ensheathing glial cell (114); larval neuropil glial cell (109); nerve root glial cell (25); adult neuropil glial cell (47); astrocyte-like glial cell (15)
